hereditary breast carcinoma
Homo sapiens, GenCC gene-disease validity submissions

Identifier: MONDO:0016419

Genes (11):
- ATM (ATM serine/threonine kinase): definitive (autosomal dominant, Ambry Genetics); definitive (autosomal dominant, Natera)
- ATRIP (ATR interacting protein): limited (autosomal dominant, ClinGen) PMID:36977412 PMID:37592023
- BARD1 (BRCA1 associated RING domain 1): strong (autosomal dominant, Ambry Genetics); strong (autosomal dominant, Labcorp Genetics (formerly Invitae)) PMID:16825437 PMID:19412175
- BRIP1 (BRCA1 interacting DNA helicase 1): limited (autosomal dominant, Ambry Genetics); strong (autosomal dominant, Genomics England PanelApp); strong (autosomal dominant, Labcorp Genetics (formerly Invitae)) PMID:17033622 PMID:19127258
- CDH1 (cadherin 1): definitive (autosomal dominant, Ambry Genetics)
- CDK9 (cyclin dependent kinase 9): limited (autosomal dominant, Ambry Genetics)
- CHEK2 (checkpoint kinase 2): strong (autosomal dominant, Labcorp Genetics (formerly Invitae)) PMID:15122511 PMID:15492928
- FANCM (FA complementation group M): limited (autosomal dominant, ClinGen) PMID:26130695 PMID:31700994
- MCPH1 (microcephalin 1): limited (unknown, ClinGen)
- PALB2 (partner and localizer of BRCA2): definitive (autosomal dominant, Ambry Genetics)
- RAD51 (RAD51 recombinase): limited (autosomal dominant, Ambry Genetics)

Shown not to apply (21):
- BRIP1 : refuted evidence (autosomal dominant, ClinGen) PMID:14576433 PMID:14983014
- CHEK1 (checkpoint kinase 1): no known disease relationship (unknown, ClinGen)
- EPCAM (epithelial cell adhesion molecule): refuted evidence (autosomal dominant, ClinGen) PMID:23519058 PMID:32139519
- ERCC3 (ERCC excision repair 3, TFIIH core complex helicase subunit): disputed evidence (autosomal dominant, Ambry Genetics)
- FANCC (FA complementation group C): disputed evidence (unknown, Natera)
- GEN1 (GEN1 structure-specific endonuclease): refuted evidence (autosomal dominant, ClinGen) PMID:19020614 PMID:20512659
- MLH1 (mutL homolog 1): refuted evidence (autosomal dominant, ClinGen) PMID:28418444 PMID:33471991
- MRE11 (MRE11 double strand break repair nuclease): refuted evidence (autosomal dominant, ClinGen) PMID:9651580 PMID:14511253
- MSH2 (mutS homolog 2): refuted evidence (autosomal dominant, ClinGen) PMID:15886699 PMID:26975740
- MSH6 (mutS homolog 6): disputed evidence (autosomal dominant, ClinGen) PMID:28418444 PMID:29345684
- MUTYH (mutY DNA glycosylase): disputed evidence (autosomal recessive, ClinGen) PMID:35172496; refuted evidence (autosomal dominant, ClinGen) PMID:22297469 PMID:27466510
- NBN (nibrin): refuted evidence (autosomal dominant, ClinGen) PMID:10802669 PMID:11889050; refuted evidence (unknown, Natera)
- PIK3CA (phosphatidylinositol-4,5-bisphosphate 3-kinase catalytic subunit alpha): refuted evidence (autosomal dominant, ClinGen) PMID:25838920 PMID:33471991
- PMS2 (PMS1 homolog 2, mismatch repair system component): disputed evidence (autosomal dominant, ClinGen) PMID:7628019 PMID:28418444
- PPM1D (protein phosphatase, Mg2+/Mn2+ dependent 1D): disputed evidence (autosomal dominant, Ambry Genetics); no known disease relationship (unknown, Labcorp Genetics (formerly Invitae)) PMID:23242139 PMID:25742468
- RAD50 (RAD50 double strand break repair protein): refuted evidence (autosomal dominant, ClinGen) PMID:10426999 PMID:12208847
- RAD51 : no known disease relationship (autosomal dominant, Labcorp Genetics (formerly Invitae))
- RECQL (RecQ like helicase): disputed evidence (autosomal dominant, ClinGen) PMID:15899892 PMID:18074021
- RINT1 (RAD50 interactor 1): refuted evidence (autosomal dominant, ClinGen) PMID:11096100 PMID:17470549
- SLX4 (SLX4 structure-specific endonuclease subunit): refuted evidence (autosomal dominant, ClinGen) PMID:23840564 PMID:24726326
- XRCC2 (X-ray repair cross complementing 2): refuted evidence (autosomal dominant, ClinGen) PMID:10422536 PMID:11025669
